# ZNF730 (zinc finger protein 730)

Organism: Homo sapiens
Source: ChEA3 tissue library, lung
Content: genes co-expressed with the factor in samples of this tissue

Co-expressed genes (300):
BNIP3P39 ZNF732 BNIP3P42 BNIP3P22 BNIP3P24 ZNF300 CBX5 BNIP3P10 ZNF354C TEX15 ZNF560 RP11-478C6.6 UBA6 ZNF681 ZNF43 PCDH7 MIB1 WNK3 SF3B3 TET1 ZNF676 ZNF736 TOPBP1 ADGRA3 ZNF418
SMARCC1 ZSCAN23 ZNF528 ZNF727 NUP205 ZNF702P SERBP1 RP11-551G24.2 HEATR1 ZZZ3 VCAN ZNF525 ADGRL3 BTBD3 U2SURP SHOC1 MGA ZNF532 ZNF286A ZNF833P ZNF518B ANLN ANAPC1 KIF15 ZNF738
NONO AC021876.4 ZNF841 CENPE CDK6 ZNF229 RP11-508N12.3 ZNF849P RP11-78F17.3 XPO5 TENM3 FIGN ZMYM4 NRK BNIP3P17 NRAS PEG3 CSRNP3 LYPD6 SMARCAD1 ZMYM3 FUBP1 SEMA3E IPO5 ZNF678
CHD8 CT45A8 XRCC5 ZIK1 HS2ST1 KIF4A ZNF93 RP11-210N13.1 ADAMTS6 GAS2L3 CKAP5 FAT4 DICER1 SIX4 ENAH RACGAP1 RPL6 TRIM24 HSPD1P11 NOTCH2 PLK5 CTPS2 CLOCK UBR5 EPHA7
RP11-342L8.2 ATP11C ZNF680 ZNF28 NUP153 KNL1 ALKBH8 SMC2 ZFP28 TRIM55 ZNF608 RP11-20I20.1 ZKSCAN2 BRIP1 ZNF135 CSE1L NREP APC H1-1 DHX15 GPRASP2 ZNF606 PRR14L ZNF711 NF2
NCBP1 MEX3A FREM1 CCDC14 PAICS ZNF880 KLHL23 RFC1 TTK TPX2 TP53BP1 VN1R81P ERBIN RP13-492C18.2 DYNC2H1 GSTCD EGFEM1P RIF1 RP11-21I4.2 CENPI CT45A9 SLC30A9 PLK4 PRSS35 FANCM
DHX9 RP11-243J16.8 NCAPG ZFP69B ZNF883 PALS1 POLR2B ZNF625 HUWE1 KNTC1 COPB2 TUBB POGLUT3 SMC1B TAF9B YES1 KDM1A OPA1 RYK PLEKHA8 CLASP1 CNOT1 FAM171B HLTF CHD7
TTC3 MTRNR2L8 RIMBP3C RBFOX2 PDGFC ADGRB3 CCNA2 FREM2 ZNF318 FXR1 MTRNR2L6 SNX6P1 SLF2 SULT1E1 WDHD1 SLC39A10 MEIOB RP11-575G13.2 GSK3B TDRD9 NDC1 ZBTB10 CEP97 LAPTM4B ZNF112
ANKRD17 RASAL2 UNC5C PRR11 ANKIB1 XPO4 DEPDC1 SOX5 EPRS1 BUB1B MTX3 NUP188 NUP133 WDR36 DNAJC13 STIL CTD-2245F17.3 ZNF107 SLC13A3 POLA1 RBM12 IGHVII-44-2 VPS35 WDCP ZMYM1
ANKRD50 ZNF462 CAPRIN1 MED14 CDC7 PABPC4L TOP2B XPO1 RP11-598P20.3 MTATP6P16 RP11-317B17.4 VN2R19P OR13Z1P CDH12P2 RFWD3 MAP6D1 ZNF887P TRIP12 NLGN1 CEP170 ZNF239 TEAD2 RP3-344J20.1 RAD21 ZNF454
CTC-325H20.7 GTF2I SACS NEMP1 ZBTB39 ZNF559-ZNF177 RP11-255H23.2 TSPYL5 SMC4 ZNF254 ZNF714 UBE3A FRYL USP13 MCM4 AACSP1 ATAD2 DCAF16 MMP16 CTD-2331H12.5 ZNF84 RALGPS2 RLIM MFN1 FAT1
GEMIN5 USP24 CHD4 PRKCI DCTN5 PCDHB12 BNIP3P9 MDN1 CENPF CT45A2 NSD2 PCDHGB3 ERVV-2 ALMS1 PGM2 PEG10 KIAA1143 CLTC ZNF610 NAA15 NUP155 CTD-2561J22.2 ZNF91 CAMSAP2 MTOR
